Organism: Homo sapiens
Source: Enrichr library Rare Diseases GeneRIF Gene Lists
Set type: genes associated with a disease
Resource: https://www.ncbi.nlm.nih.gov/gene/about-generif

Genes (9):
- ACTN4 (actinin alpha 4)
- CD274 (CD274 molecule)
- HNF1A (HNF1 homeobox A)
- LAMB2 (laminin subunit beta 2)
- NPHS1 (NPHS1 adhesion molecule, nephrin)
- NPHS2 (NPHS2 stomatin family member, podocin)
- PLCE1 (phospholipase C epsilon 1)
- PTX3 (pentraxin 3)
- WT1 (WT1 transcription factor)

Gene set: Mesangial sclerosis diffuse
